# adult olfactory projection neuron

Organism: Drosophila melanogaster
Source: FlyBase phenotype annotations (phenotypic class, or the anatomical structure affected)

Adult neuron that relays olfactory (smell) information from one or more sensory neuropil regions to one or more higher brain centers.

Genes whose perturbation gives this phenotype (2):
- aux (auxilin): aux<R927G> PMID:40178224
- Synj (Synaptojanin): Synj<R258Q> PMID:40178224

Further genes annotated to more specific terms (35):
- acj6 (abnormal chemosensory jump 6)
- AGO1 (Argonaute-1)
- Bap55 (Brahma associated protein 55kD)
- brm (brahma)
- caps (capricious)
- chinmo (Chronologically inappropriate morphogenesis)
- ct (cut)
- Dcr-1 (Dicer-1)
- dom (domino)
- drl (derailed)
- drosha (drosha)
- Dscam1 (Down syndrome cell adhesion molecule 1)
- E(Pc) (Enhancer of Polycomb)
- ems (empty spiracles)
- GlyRS (Glycyl-tRNA synthetase)
- HDAC1 (Histone deacetylase 1)
- Lim1 (LIM homeobox 1)
- lola (longitudinals lacking)
- lwr (lesswright)
- meigo (medial glomeruli)
- nub (nubbin)
- pasha (partner of drosha)
- pros (prospero)
- Rab5 (Rab5)
- SMC1 (Structural maintenance of chromosomes 1)
- Snr1 (Snf5-related 1)
- sqz (squeeze)
- Strip (Striatin interacting protein)
- Sumo (Small ubiquitin like modifier)
- Tbcb (Tubulin-binding cofactor B)
- Tbcd (Tubulin-binding cofactor D)
- tko (technical knockout)
- Toll-6 (Toll-6)
- tup (tailup)
- velo (veloren)

Identifier: FBbt:00051299
Synonyms: adult olfactory PN
Parent terms: is a olfactory projection neuron; is a adult interneuron
Child terms with annotated genes: adult antennal lobe projection neuron VA4 lPN (1); adult antennal lobe projection neuron VC2 lPN (2); adult antennal lobe projection neuron VC1 lPN (2); adult antennal lobe projection neuron DC3 adPN (2); adult antennal lobe projection neuron DA1 (4); adult antennal lobe projection neuron VA1v (4); adult antennal lobe projection neuron VA1d (1); adult antennal lobe projection neuron VM2 (4); adult antennal lobe projection neuron VA2 adPN (1); adult antennal lobe projection neuron DL1 adPN (26); adult antennal lobe projection neuron D adPN (1); adult antennal lobe projection neuron VA3 adPN (4); adult antennal lobe projection neuron DM6 adPN (2); adult antennal lobe projection neuron VA7m lPN (1); adult antennal lobe projection neuron VA5 lPN (2); adult antennal lobe projection neuron DM5 lPN (3); adult antennal lobe projection neuron DM2 lPN (3); adult antennal lobe projection neuron DM1 lPN (4)
